Gene set: GOCC_COMPACT_MYELIN
Species: Homo sapiens
Database: MSigDB 2026.2.Hs, GO cellular component
Description: compact myelin
Exact source: GO:0043218

Members (15):
JAM3 MPDZ SIRT2 PTEN MBP PRKCI MARVELD2 MAG ANXA2 PMP22 CLDN5 NCMAP CLDN19 PALS1 PLLP
